Organism: Mus musculus
Source: MSigDB 2026.2.Mm, GO biological process

Members (16):
Adh4, Adh5, Akr1a1, Aldh1a1, Aldh1a7, Aldh2, Aldh3a1, Esd, Gatd1, Glo1, Hagh, Haghl, Park7, Pnkd, Rdh11, Rdh12

Gene list: GOBP_CELLULAR_DETOXIFICATION_OF_ALDEHYDE
cellular detoxification of aldehyde
Exact source: GO:0110095
